ubiquinone binding
Sus scrofa, Gene Ontology annotations

Binding to ubiquinone, a quinone derivative with a tail of isoprene units.

Identifier: GO:0048039
Synonyms: coenzyme Q binding
Parent terms: is a quinone binding
Aspect: molecular function
Evidence codes: IBA biological aspect of ancestor; IDA direct assay; IEA electronic annotation

Genes annotated directly (7):
- COQ10A (coenzyme Q10A): enables, IEA
- ETFDH (electron transfer flavoprotein dehydrogenase): enables, IDA PMID:17050691
- COQ10B (coenzyme Q10B): enables, IEA
- ND4 (NADH dehydrogenase subunit 4): enables, IBA
- SDHD (succinate dehydrogenase complex subunit D): enables, IDA PMID:15989954; IBA
- SDHB (succinate dehydrogenase complex iron sulfur subunit B): enables, IDA PMID:15989954
- A0A8W4FNI8: enables, IBA
